GO term: 3-deoxy-manno-octulosonate-8-phosphatase activity
Species: Escherichia coli K-12
Database: Gene Ontology annotations
Description: Catalysis of the reaction: 8-phospho-3-deoxy-D-manno-oct-2-ulosonate + H2O = 3-deoxy-D-manno-octulosonate + phosphate.
Identifier: GO:0019143
Parent terms: is a phosphatase activity
Aspect: molecular function
Evidence codes: IEA electronic annotation; ISS sequence or structural similarity

Genes annotated directly (1):
- kdsC (3-deoxy-D-manno-octulosonate 8-phosphate phosphatase KdsC): enables, IEA; ISS
